hsa-miR-6500-3p
Homo sapiens, Enrichr library miRTarBase 2017

Set type: experimentally supported targets of a microRNA
Resource: http://mirtarbase.mbc.nctu.edu.tw/

Genes (216):
NT5DC3, CASTOR2, MTIF2, HEATR3, IREB2, ZNF799, KANSL3, IGBP1, CA6, ZNF850, MPHOSPH8, GABPAP1, ZNF831, GMPPB, SLC12A5, MCM9, TIGAR, ARSK, BRIP1, NLRP9, SERPINA3, GUCY1A2, RRS1, RAB33B, JMJD1C,
ZNF674, ZNF500, OR9Q1, SUSD5, TRPM7, NNMT, REEP5, ZNF620, IKBKG, DARS2, SGTB, RPH3AL, GTF2E2, GALNT17, SEPTIN9, DCPH1, SFMBT2, LRRC2, ULK2, ZNF619, CD209, GEMIN4, TPR, ZNF460, APOBEC3F,
DCC, TMCO1, COX18, NUP205, EVI5, GPR75, LRIG3, PARP2, GPRASP3, MRNIP, WFDC8, RPL24, PLCE1, MC2R, PTK6, PDXK, TRAF5, MCCC2, ZNF35, GP5, CELSR3, C17orf75, ZNF584, CERS4, DYNC1LI2,
GSPT1, RHOQ, NACC1, RNASEH2B, CDK19, AKNA, WHAMM, TBC1D19, RFC2, RBM4B, IRAK2, YKT6, ATOX1, USP6NL, GPKOW, C1D, TMED10, MED7, MTHFD1, SHMT1, ZNF583, SLC10A6, FYRD1, CCDC71L, LHX4,
ZNF43, AP1S3, CENPM, SUSD1, KBTBD12, ZNF724, CCSER2, ZNF256, BAMBI, IRGQ, HAUS5, HACE1, B3GNT6, TMEM242, CLCC1, PRPS1, SP140L, MDM2, PAQR5, TPT1, ZNF766, TMPRSS12, PCDHA6, SCO1, ADAP1,
ZNF699, SINHCAF, SLC41A2, EIF2AK2, SEC63, TNFRSF10B, CD300LG, HAUS3, MSMO1, ALPK3, SLC27A1, TMPRSS4, SLC25A53, SYNGR2, SLC13A4, KIF23, MRPS21, SLC35D2, SLC25A36, AS3MT, TRUB2, GXYLT2, BDNF-AS, WDR73, MYO18A,
C1orf174, TAF1D, MRM2, COL22A1, ZFP64, SHCBP1, FOXN3, KAT7, CHMP1B, CD180, CRPPA, PNMA2, SLC11A2, MED17, LIPG, EBNA1BP2, RABAC1, GNE, ATP6V0A2, RPL22L1, SH3RF2, ZNF117, RHD, PLCXD1, SIGLEC14,
CSE1L, ZFAND4, CCND1, EMC7, SLC5A5, SCRG1, SAR1B, F2, PPP1R15A, ZNF607, ZNF451, RNF125, SPINDOC, ZNRF3, KRTAP9-6, CERT1, TMEM216, ABHD17B, WIZ, SMTNL2, SRSF7, JOSD1, ZC3H8, ACBD7, BRAP,
SCYL3, AKR7A2, DNAJC28, SIRAL2, ZSWIM5, ZNF844, CEP97, ENO4, DCPS, SFT2D2, SLC25A34, PRIM2, CACNG8, BRIX1, SGSM2, PRECSIT
